PPP6R3 (Homo sapiens): relations recorded in curated interaction databases

PPP6R3 interacts with ACAD11 (BioGRID) [PMID 24255178]; ACE2 (BioGRID) [PMID 36057605]; ADRM1 (BioGRID) [PMID 35831314]; AHCYL1 (BioGRID) [PMID 35831314]; ANKRD28 (IntAct/BioGRID) [PMID 18186651, 24255178, 35271311]; ANKRD44 (IntAct/BioGRID) [PMID 24255178, 26186194, 28514442, 33961781]; ANKRD52 (BioGRID) [PMID 24255178, 35271311]; AP1B1 (BioGRID) [PMID 24255178]; AP2A1 (BioGRID) [PMID 24255178]; AP2A2 (BioGRID) [PMID 24255178]; AP2B1 (IntAct/BioGRID) [PMID 34079125, 35044719]; ARHGEF2 (BioGRID) [PMID 29089450]; ARID4B (BioGRID) [PMID 35831314]; ASH2L (BioGRID) [PMID 35831314]; AURKA (IntAct/BioGRID) [PMID 23443559, 24255178, 26186194, 28514442, 32707033, 32989298 and 2 more]; AURKB (BioGRID) [PMID 36736316]; B2M (IntAct) [PMID 28169297]; BRCA1 (BioGRID) [PMID 22990118, 26831064, 34591612]; BRSK1 (BioGRID) [PMID 36736316]; BRSK2 (BioGRID) [PMID 36736316]; BZW1 (BioGRID) [PMID 35831314]; C9orf78 (BioGRID) [PMID 35241646]; CAPRIN1 (BioGRID) [PMID 35831314]; CCNF (BioGRID) [PMID 36114006]; CD74 (IntAct/BioGRID) [PMID 30833792].
PPP6R3 interacts with CDC37 (BioGRID) [PMID 22863883]; CDC5L (BioGRID) [PMID 35831314]; CEP19 (IntAct/BioGRID) [PMID 26638075]; CEP44 (IntAct/BioGRID) [PMID 26638075]; CFTR (IntAct/BioGRID) [PMID 26618866, 36012204]; CHD4 (BioGRID) [PMID 35831314]; CLEC16A (BioGRID) [PMID 36538041]; CLIP1 (BioGRID) [PMID 35271311]; COPS3 (BioGRID) [PMID 35831314]; CSNK1E (IntAct/BioGRID) [PMID 23455922]; CTSG (BioGRID) [PMID 33961781]; CUL3 (BioGRID) [PMID 35563538]; DDRGK1 (BioGRID) [PMID 32807901]; DDX60 (IntAct/BioGRID) [PMID 30833792]; DISC1 (IntAct/BioGRID) [PMID 29961565]; DNAJA1 (BioGRID) [PMID 35831314]; DNAJB6 (BioGRID) [PMID 35271311]; DNAJC11 (BioGRID) [PMID 24255178]; DNAJC2 (BioGRID) [PMID 33957083]; DNAJC6 (BioGRID) [PMID 28675297]; DUSP10 (BioGRID) [PMID 28675297]; DUSP13A (BioGRID) [PMID 28675297]; DUSP13B (BioGRID) [PMID 28675297]; DUSP15 (BioGRID) [PMID 28675297]; DYRK2 (IntAct) [PMID 32707033].
PPP6R3 interacts with ECH1 (BioGRID) [PMID 24255178]; ECT2 (BioGRID) [PMID 22990118]; EFTUD2 (BioGRID) [PMID 28515276]; EGLN3 (BioGRID) [PMID 26972000]; EIF4A3 (BioGRID) [PMID 26344197]; ELAVL1 (BioGRID) [PMID 19322201]; EMID1 (BioGRID) [PMID 33961781]; EML4 (BioGRID) [PMID 35831314]; ENAH (BioGRID) [PMID 22863883]; EPB41L5 (BioGRID) [PMID 33961781]; ERLIN2 (BioGRID) [PMID 24255178]; ESR1 (IntAct/BioGRID) [PMID 31527615]; ETFA (BioGRID) [PMID 22863883]; FLII (BioGRID) [PMID 35831314]; FNBP1 (BioGRID) [PMID 35831314]; FOXD4 (BioGRID) [PMID 33961781]; FOXD4L6 (BioGRID) [PMID 33961781]; FZR1 (BioGRID) [PMID 33306668]; GAPVD1 (BioGRID) [PMID 35831314]; GATA3 (IntAct/BioGRID) [PMID 35140242]; GNL1 (BioGRID) [PMID 35831314]; GNS (BioGRID) [PMID 35831314]; GOLGA3 (BioGRID) [PMID 35831314]; GOLGA4 (BioGRID) [PMID 35831314]; GPHA2 (BioGRID) [PMID 26186194].
PPP6R3 interacts with GPS1 (BioGRID) [PMID 35831314]; GPSM1 (BioGRID) [PMID 23718855, 26186194, 33961781]; GRB2 (IntAct) [PMID 12577067]; GRK5 (BioGRID) [PMID 22952844]; GSK3A (BioGRID) [PMID 36779422]; GSK3B (IntAct/BioGRID) [PMID 29568061, 36779422]; H3-3A (BioGRID) [PMID 35831314]; H3-3B (BioGRID) [PMID 35831314]; HADHA (BioGRID) [PMID 35831314]; HADHB (BioGRID) [PMID 35831314]; HDAC1 (BioGRID) [PMID 9885572, 35831314]; HDAC11 (IntAct/BioGRID) [PMID 23752268]; HDAC2 (BioGRID) [PMID 9885572]; HIF1AN (IntAct/BioGRID) [PMID 26972000]; HNRNPC (BioGRID) [PMID 35831314]; HOOK1 (BioGRID) [PMID 28718761]; HOOK3 (BioGRID) [PMID 28718761]; HROB (BioGRID) [PMID 32528060]; HSP90AA1 (BioGRID) [PMID 22863883]; HSP90AB1 (BioGRID) [PMID 22863883]; HSP90B1 (BioGRID) [PMID 35831314]; HSPA5 (BioGRID) [PMID 35831314]; HSPA8 (IntAct/BioGRID) [PMID 29568061, 35831314]; ICAM4 (BioGRID) [PMID 33961781]; IKBKE (BioGRID) [PMID 36736316].
PPP6R3 interacts with IPO11 (BioGRID) [PMID 35831314]; IQGAP1 (BioGRID) [PMID 35831314]; IRAK1 (IntAct/BioGRID) [PMID 32707033]; IRF5 (IntAct/BioGRID) [PMID 35140242]; ITFG1 (BioGRID) [PMID 25437307]; KATNAL2 (BioGRID) [PMID 35831314]; KDM1A (BioGRID) [PMID 35831314]; KDM6A (BioGRID) [PMID 17761849]; KHDRBS1 (BioGRID) [PMID 35831314]; KIF14 (BioGRID) [PMID 31586073]; KIFBP (BioGRID) [PMID 35831314]; LATS1 (BioGRID) [PMID 22641346]; LIN28A (IntAct) [PMID 34816099]; LMBR1L (BioGRID) [PMID 31073040]; LRRFIP1 (BioGRID) [PMID 35831314]; LRRK2 (IntAct) [PMID 31046837]; LUC7L2 (BioGRID) [PMID 35831314]; MACROH2A1 (BioGRID) [PMID 35831314]; MAP1B (BioGRID) [PMID 35831314]; MBD3 (BioGRID) [PMID 35831314]; MCAT (BioGRID) [PMID 33961781]; MECOM (BioGRID) [PMID 30462309]; MLF1 (BioGRID) [PMID 33961781]; MOB1A (IntAct/BioGRID) [PMID 24255178, 37536630]; MOB1B (IntAct/BioGRID) [PMID 24255178, 37536630].
PPP6R3 interacts with MRPL12 (BioGRID) [PMID 33961781]; MTA2 (BioGRID) [PMID 35831314]; MTX2 (HPRD) [PMID 18186651]; MXI1 (BioGRID) [PMID 29507620]; MYH10 (BioGRID) [PMID 35831314]; MYH9 (BioGRID) [PMID 35831314]; MYO10 (BioGRID) [PMID 36861887]; NAA40 (BioGRID) [PMID 33916271]; NCAPD2 (BioGRID) [PMID 35831314]; NCAPG (BioGRID) [PMID 35831314]; NFKBIE (IntAct) [PMID 14743216]; NOTCH1 (IntAct/BioGRID) [PMID 23022380]; NSUN5 (BioGRID) [PMID 26344197]; NT5C2 (BioGRID) [PMID 35831314]; NTRK1 (BioGRID) [PMID 25921289]; P2RY6 (IntAct/BioGRID) [PMID 30833792]; PAK4 (IntAct/BioGRID) [PMID 32707033]; PAXIP1 (BioGRID) [PMID 35831314]; PFAS (BioGRID) [PMID 22939629]; PFKP (BioGRID) [PMID 35831314]; PGRMC1 (BioGRID) [PMID 31067491]; PHB1 (BioGRID) [PMID 27025967]; PLK1 (IntAct/BioGRID) [PMID 25659891, 32707033]; PPP1R12A (BioGRID) [PMID 35831314]; PPP6C (IntAct/BioGRID/HPRD) [PMID 18186651, 20065038, 21187329, 22939629, 24255178, 26344197 and 4 more].
PPP6R3 interacts with PPP6R1 (IntAct/BioGRID/HPRD) [PMID 18186651, 24255178, 35271311]; PPP6R2 (BioGRID) [PMID 24255178]; PRG2 (BioGRID) [PMID 33961781]; PRKAA2 (IntAct/BioGRID) [PMID 32707033]; PRKDC (BioGRID) [PMID 20065038]; PRKN (BioGRID) [PMID 35509820]; PSMA1 (BioGRID) [PMID 35831314]; PSMD1 (BioGRID) [PMID 35831314]; PTPDC1 (BioGRID) [PMID 28675297]; PTPN7 (BioGRID) [PMID 28675297]; PTPN9 (BioGRID) [PMID 28675297]; RAB40C (BioGRID) [PMID 35512830]; RBBP5 (BioGRID) [PMID 35831314]; RBBP7 (BioGRID) [PMID 35831314]; RCHY1 (BioGRID) [PMID 34091597]; RCOR1 (BioGRID) [PMID 35831314]; RECQL4 (BioGRID) [PMID 29229926]; RNF2 (BioGRID) [PMID 24457600]; RNF4 (BioGRID) [PMID 29180619]; RNF43 (BioGRID) [PMID 35676246]; RO60 (BioGRID) [PMID 35831314]; RPL10 (BioGRID) [PMID 33961781]; RPL11 (BioGRID) [PMID 35831314]; RPS25 (BioGRID) [PMID 35831314]; RPS6KB2 (BioGRID) [PMID 25324306].
PPP6R3 interacts with RUVBL1 (BioGRID) [PMID 35831314]; RUVBL2 (BioGRID) [PMID 22863883]; SENP3 (BioGRID) [PMID 33961781]; SH3GL3 (IntAct/BioGRID) [PMID 31980649]; SIN3A (BioGRID) [PMID 35831314]; SIRT6 (BioGRID) [PMID 34244565]; SIRT7 (BioGRID) [PMID 22586326]; SLC16A11 (IntAct) [PMID 28666119]; SMC2 (BioGRID) [PMID 35831314]; SMC4 (BioGRID) [PMID 35831314]; SNAI2 (BioGRID) [PMID 23851495]; SNCA (BioGRID) [PMID 36634849]; SP1 (IntAct/BioGRID) [PMID 35140242]; SP7 (IntAct/BioGRID) [PMID 35140242]; SQSTM1 (BioGRID) [PMID 33545068]; SRRT (BioGRID) [PMID 22863883]; SRSF6 (BioGRID) [PMID 35831314]; STIP1 (BioGRID) [PMID 33239621]; STK40 (BioGRID) [PMID 28089446]; SWSAP1 (IntAct) [PMID 31665741]; TERF2IP (IntAct/BioGRID) [PMID 21044950]; TES (BioGRID) [PMID 28378594]; TFAP4 (BioGRID) [PMID 19505873]; TGFB1 (BioGRID) [PMID 27684187]; TGOLN2 (BioGRID) [PMID 35696571].
PPP6R3 interacts with THRAP3 (BioGRID) [PMID 35831314]; TINF2 (IntAct/BioGRID) [PMID 21044950]; TIPARP (BioGRID) [PMID 35439318]; TIPRL (BioGRID) [PMID 26344197]; TNFAIP3 (BioGRID) [PMID 19615732]; TNIP3 (IntAct) [PMID 19615732]; TNPO1 (BioGRID) [PMID 35831314]; TNPO2 (BioGRID) [PMID 35831314]; TNPO3 (BioGRID) [PMID 35831314]; TNS2 (BioGRID) [PMID 28675297]; TOLLIP (BioGRID) [PMID 33545068]; TPM1 (BioGRID) [PMID 22863883]; TPM3 (BioGRID) [PMID 35831314]; TRIM25 (BioGRID) [PMID 29117863]; TRIM67 (BioGRID) [PMID 36215168]; TRMT2A (IntAct/BioGRID) [PMID 28514442, 33961781]; TSR1 (BioGRID) [PMID 35831314]; TUBA1B (BioGRID) [PMID 35831314]; TUBB4B (BioGRID) [PMID 35831314]; TULP3 (BioGRID) [PMID 33187986]; TXNIP (BioGRID) [PMID 29378950]; UFL1 (BioGRID) [PMID 32807901]; UNK (BioGRID) [PMID 25737280]; USP10 (BioGRID) [PMID 24255178, 29395067]; USP15 (BioGRID) [PMID 35831314].
PPP6R3 interacts with USP21 (IntAct/BioGRID) [PMID 19615732]; USP36 (IntAct/BioGRID) [PMID 19615732]; USP49 (IntAct/BioGRID) [PMID 19615732]; USP7 (BioGRID) [PMID 22863883]; UTP25 (BioGRID) [PMID 26344197]; VARS1 (BioGRID) [PMID 35831314]; VAT1 (BioGRID) [PMID 35831314]; VIRMA (BioGRID) [PMID 29507755]; VTA1 (BioGRID) [PMID 35831314]; WASHC2A (BioGRID) [PMID 35831314]; WASHC3 (BioGRID) [PMID 35831314]; WASHC5 (BioGRID) [PMID 35831314]; WDR5 (BioGRID) [PMID 35831314]; WNT10B (BioGRID) [PMID 33961781]; WNT2 (BioGRID) [PMID 33961781]; XPO1 (BioGRID) [PMID 26673895]; XRCC4 (BioGRID) [PMID 35831314]; YWHAG (HPRD) [PMID 15324660]; ZBTB38 (BioGRID) [PMID 29490077]; ZNF746 (BioGRID) [PMID 25315684]; ZNRF2 (BioGRID) [PMID 27244671].
PPP6R3 is in a complex with ASH2L (CORUM) [PMID 17761849]; KDM6A (CORUM) [PMID 17761849]; KMT2C (CORUM) [PMID 17761849]; KMT2D (CORUM) [PMID 17761849]; N4BP2 (CORUM) [PMID 17761849]; NCOA6 (CORUM) [PMID 17761849]; PAXIP1 (CORUM) [PMID 17761849]; PROSER1 (CORUM) [PMID 17761849]; RBBP5 (CORUM) [PMID 17761849]; WDR5 (CORUM) [PMID 17761849]; ZNF281 (CORUM) [PMID 17761849].